Organism: Homo sapiens
Source: Harmonizome dataset Phosphosite Textmining Biological Term Annotations
Set type: biological term
Association: protein-biological term associations by occurrence of biological term in abstracts of publications describing phosphosite on protein
Measurement: association by text-mining

Genes (72):
- AKT1 (AKT serine/threonine kinase 1)
- ATF1 (activating transcription factor 1)
- ATM (ATM serine/threonine kinase)
- BAD (BCL2 associated agonist of cell death)
- CAMK2A (calcium/calmodulin dependent protein kinase II alpha)
- CCR5 (C-C motif chemokine receptor 5)
- CD28 (CD28 molecule)
- CD4 (CD4 molecule)
- CDKN1B (cyclin dependent kinase inhibitor 1B)
- CHEK1 (checkpoint kinase 1)
- CHEK2 (checkpoint kinase 2)
- CLDN5 (claudin 5)
- CREB1 (cAMP responsive element binding protein 1)
- CRTC2 (CREB regulated transcription coactivator 2)
- CSNK1A1 (casein kinase 1 alpha 1)
- CSNK2A1 (casein kinase 2 alpha 1)
- DLG1 (discs large MAGUK scaffold protein 1)
- EIF2S1 (eukaryotic translation initiation factor 2 subunit alpha)
- EIF4E (eukaryotic translation initiation factor 4E)
- EIF4EBP1 (eukaryotic translation initiation factor 4E binding protein 1)
- FOXO1 (forkhead box O1)
- FRS2 (fibroblast growth factor receptor substrate 2)
- GRIN2A (glutamate ionotropic receptor NMDA type subunit 2A)
- GSK3B (glycogen synthase kinase 3 beta)
- H2AX (H2A.X variant histone)
- H3C1 (H3 clustered histone 1)
- IGFBP6 (insulin like growth factor binding protein 6)
- ILF3 (interleukin enhancer binding factor 3)
- IRF3 (interferon regulatory factor 3)
- IRF4 (interferon regulatory factor 4)
- JUN (Jun proto-oncogene, AP-1 transcription factor subunit)
- KRT18 (keratin 18)
- KRT8 (keratin 8)
- LCK (LCK proto-oncogene, Src family tyrosine kinase)
- MAPK1 (mitogen-activated protein kinase 1)
- MAPK14 (mitogen-activated protein kinase 14)
- MAPK3 (mitogen-activated protein kinase 3)
- MAPK8 (mitogen-activated protein kinase 8)
- MAPKAPK2 (MAPK activated protein kinase 2)
- MAPT (microtubule associated protein tau)
- MPL (MPL proto-oncogene, thrombopoietin receptor)
- MYC (MYC proto-oncogene, bHLH transcription factor)
- NBN (nibrin)
- NEFL (neurofilament light chain)
- NFKBIA (NFKB inhibitor alpha)
- NPM1 (nucleophosmin 1)
- OCLN (occludin)
- PDGFRA (platelet derived growth factor receptor alpha)
- POLR2A (RNA polymerase II subunit A)
- PRKCD (protein kinase C delta)
- RAF1 (Raf-1 proto-oncogene, serine/threonine kinase)
- RB1 (RB transcriptional corepressor 1)
- REL (REL proto-oncogene, NF-kB subunit)
- RELA (RELA proto-oncogene, NF-kB subunit)
- RPS3 (ribosomal protein S3)
- RPS6 (ribosomal protein S6)
- SP1 (Sp1 transcription factor)
- SSB (small RNA binding exonuclease protection factor La)
- STAT1 (signal transducer and activator of transcription 1)
- STAT2 (signal transducer and activator of transcription 2)
- STAT3 (signal transducer and activator of transcription 3)
- STAT4 (signal transducer and activator of transcription 4)
- STAT5A (signal transducer and activator of transcription 5A)
- STAT5B (signal transducer and activator of transcription 5B)
- TAL1 (TAL bHLH transcription factor 1, erythroid differentiation factor)
- TBK1 (TANK binding kinase 1)
- TP53 (tumor protein p53)
- TRIM28 (tripartite motif containing 28)
- TSC2 (TSC complex subunit 2)
- VASP (vasodilator stimulated phosphoprotein)
- VIM (vimentin)
- XIAP (X-linked inhibitor of apoptosis)

Set: virology
